colorectal carcinoma
Homo sapiens, Alliance of Genome Resources disease annotations

A colorectal cancer that arises from the colon or rectum and invades through the muscularis mucosa into the submucosa.

Identifier: DOID:0080199
Synonyms: colorectal carcinomas
Parent terms: is a carcinoma; is a colorectal cancer
Child terms with annotated genes: colorectal adenocarcinoma (113)
Evidence codes: IAGP association of genotype and phenotype; IDA direct assay; IEA electronic annotation; IEP expression pattern; IMP mutant phenotype

Associated genes (65):
- ACTR2 (actin related protein 2): marker, IEP PMID:14990971
- ACTR3 (actin related protein 3): marker, IEP PMID:14990971
- AGER (advanced glycosylation end-product specific receptor): marker via orthology, IEA based on Ager (Rno)
- AKAP12 (A-kinase anchoring protein 12): implicated, IDA PMID:21918680
- ANTXR1 (ANTXR cell adhesion molecule 1): implicated, IDA PMID:19528090
- AXIN2 (axin 2): marker, IEP PMID:23702820
- BIRC3 (baculoviral IAP repeat containing 3): implicated, IMP PMID:30630498
- BMI1 (BMI1 proto-oncogene, polycomb ring finger): implicated, IDA PMID:14732230
- BRCA1 (BRCA1 DNA repair associated): marker, IEP PMID:11497291
- BRCA2 (BRCA2 DNA repair associated): marker, IEP PMID:11497291
- BRD7 (bromodomain containing 7): marker, IEP PMID:23215825
- CA12 (carbonic anhydrase 12): marker, IEP PMID:27688658
- CA2 (carbonic anhydrase 2): marker, IEP PMID:27688658
- CALU (calumenin): marker, IEP PMID:18776587
- CAT (catalase): marker via orthology, IEA based on Cat (Rno)
- CBX7 (chromobox 7): marker, IEP PMID:22041561
- CD59 (CD59 molecule (CD59 blood group)): implicated, IMP PMID:12909127 | implicated via orthology, IEA based on Cd59b (Rno)
- CDC14A (cell division cycle 14A): implicated via orthology, IEA based on CDC14 (Sce)
- CDC14B (cell division cycle 14B): implicated via orthology, IEA based on CDC14 (Sce)
- CDC14C (cell division cycle 14C): implicated via orthology, IEA based on CDC14 (Sce)
- CHI3L1 (chitinase 3 like 1): marker, IEP PMID:12124825
- CSF1R (colony stimulating factor 1 receptor): marker, IEP PMID:28675510
- CXCR4 (C-X-C motif chemokine receptor 4): marker, IEP PMID:18803056
- EFNB2 (ephrin B2): implicated, IMP PMID:26494468
- ERCC6 (ERCC excision repair 6, chromatin remodeling factor): implicated, IMP PMID:28665687
- EZH2 (enhancer of zeste 2 polycomb repressive complex 2 subunit): marker, IEP PMID:30214616
- FUBP1 (far upstream element binding protein 1): marker, IEP PMID:25030436
- GPX2 (glutathione peroxidase 2): marker, IEP PMID:30469315
- GPX3 (glutathione peroxidase 3): marker, IEP PMID:30469315
- GSTM1 (glutathione S-transferase mu 1): implicated, IAGP PMID:26909940; IAGP PMID:16886896
- GSTT1 (glutathione S-transferase theta 1): implicated, IAGP PMID:16886896
- HNRNPM (heterogeneous nuclear ribonucleoprotein M): marker, IEP PMID:24381081
- IL2 (interleukin 2): marker via orthology, IEA based on Il2 (Rno)
- IL6 (interleukin 6): marker via orthology, IEA based on Il6 (Rno)
- ITGB3 (integrin subunit beta 3): marker, IEP PMID:11299820
- JAK2 (Janus kinase 2): marker via orthology, IEA based on Jak2 (Rno)
- MAPK14 (mitogen-activated protein kinase 14): implicated, IMP PMID:27286263; IMP PMID:25548290; IDA PMID:23624232
- MBD4 (methyl-CpG binding domain 4, DNA glycosylase): implicated, IAGP PMID:10637515
- MIR152 (microRNA 152): implicated, IDA PMID:21327300
- MSH3 (mutS homolog 3): implicated, IAGP PMID:9401011
- MSH6 (mutS homolog 6): implicated, IAGP PMID:9401011 | implicated via orthology, IEA based on MSH6 (Sce)
- MT-CO2 (mitochondrially encoded cytochrome c oxidase II): marker via orthology, IEA based on Mt-co2 (Rno)
- MYD88 (MYD88 innate immune signal transduction adaptor): implicated, IMP PMID:31746347 | marker, IEP PMID:30221070
- NCOA2 (nuclear receptor coactivator 2): marker, IEP PMID:19277704 | implicated, IMP PMID:25823027
- NF1 (neurofibromin 1): marker, IEP PMID:27798892
- PHF6 (PHD finger protein 6): marker, IEP PMID:28675510
- PIK3CA (phosphatidylinositol-4,5-bisphosphate 3-kinase catalytic subunit alpha): implicated, IAGP PMID:17546593
- PSMB9 (proteasome 20S subunit beta 9): marker, IEP PMID:14750179
- PTPRB (protein tyrosine phosphatase receptor type B): implicated, IMP PMID:31040266 | marker, IEP PMID:31040266
- RAC1 (Rac family small GTPase 1): marker, IEP PMID:30064309; IEP PMID:25529012 | implicated, IMP PMID:23559092
- RAD21 (RAD21 cohesin complex component): marker, IEP PMID:30546056
- SELENOH (selenoprotein H): marker, IEP PMID:30469315
- SELENOP (selenoprotein P): marker, IEP PMID:30469315
- SELENOS (selenoprotein S): marker, IEP PMID:30469315
- SEPHS2 (selenophosphate synthetase 2): marker, IEP PMID:30469315
- SH2B3 (SH2B adaptor protein 3): marker, IEP PMID:31706103
- SMAD4 (SMAD family member 4): marker, IEP PMID:26861460
- SMARCC1 (SWI/SNF related BAF chromatin remodeling complex subunit C1): marker, IEP PMID:30144500
- SRC (SRC proto-oncogene, non-receptor tyrosine kinase): marker, IEP PMID:11443610
- STAT3 (signal transducer and activator of transcription 3): marker via orthology, IEA based on Stat3 (Rno)
- STRAP (serine/threonine kinase receptor associated protein): implicated, IDA PMID:16778189
- TP53 (tumor protein p53): implicated, IAGP PMID:29560751
- TXNRD3 (thioredoxin reductase 3): marker, IEP PMID:30469315
- XPO1 (exportin 1): marker, IEP PMID:31870117
- XRCC1 (X-ray repair cross complementing 1): implicated, IAGP PMID:28638257

Further genes annotated to more specific terms (98):
EEF2, FOS, TP73, IL16, SLC67A1, TET2, GJB3, BAX, BCL2L2, GSTO1, TPST1, LOX, MAP2K7, GATA1, MIR155, CCDC17, CD44, TYMS, MAPK8, PFAS, PCSK4, JUNB, SMARCB1, FOSL1, FOSL2,
CYP4F8, RICTOR, ABCB1, ARPC2, ERBB3, BRD8, SMC2, KDM6A, FGFR2, PCSK5, KDR, ABHD5, GSK3B, CHD4, RGS5, BRAF, APC, MIR645, FLT3, GPX4, NOD2, STRA6, RSPH1, MMP9, RAB24,
BCL2, GSTK1, MMP2, PIK3R3, STAT6, CTNNB1, GATA6, SRSF4, FOXA1, DOK3, MAPK1, STAT1, BCL2L1, KMT2B, RNASET2, GSTP1, FAM151A, TGFB1, CYP24A1, STAT4, HPCA, EMX2, MAPK3, HMGB1, RAF1,
SRSF6, UTP23, YME1L1, ANXA7, BORCS5, IER2, MIR31, TPRX1, MGMT, NOS2, JUN, BIRC7, DAXX, STAT5A, DNMT3B, UBR5, KCNH1, SRSF5, FECH, SLC7A5, RUNX1, VEGFC, STAT5B
